# decreased lean body mass

Organism: Mus musculus (genes given as human orthologs)
Source: Harmonizome dataset MPO Gene-Phenotype Associations
Set type: phenotype
Association: gene-phenotype associations from phenotyping studies of knockout mice
Measurement: association by various assays depending on phenotype

reduced amount of the fat-free physical bulk or volume of the body including all its components except adipose (fat) tissue (Mammalian Phenotype Ontology, MP_0003961)

Genes (121):
- ACAP3 (ArfGAP with coiled-coil, ankyrin repeat and PH domains 3)
- ACOT11 (acyl-CoA thioesterase 11)
- ACSL3 (acyl-CoA synthetase long chain family member 3)
- ADH5 (alcohol dehydrogenase 5 (class III), chi polypeptide)
- ADIPOR2 (adiponectin receptor 2)
- AGRP (agouti related neuropeptide)
- AHCYL1 (adenosylhomocysteinase like 1)
- AKAP9 (A-kinase anchoring protein 9)
- AKT1 (AKT serine/threonine kinase 1)
- ALG13 (ALG13 UDP-N-acetylglucosaminyltransferase subunit)
- ARL4D (ARF like GTPase 4D)
- ATP5F1A (ATP synthase F1 subunit alpha)
- B9D1 (B9 domain containing 1)
- BAZ1B (bromodomain adjacent to zinc finger domain 1B)
- BBS5 (Bardet-Biedl syndrome 5)
- BBX (BBX high mobility group box domain containing)
- BRPF1 (bromodomain and PHD finger containing 1)
- BTRC (beta-transducin repeat containing E3 ubiquitin protein ligase)
- CBX6 (chromobox 6)
- CHD7 (chromodomain helicase DNA binding protein 7)
- CISD2 (CDGSH iron sulfur domain 2)
- CLSTN3 (calsyntenin 3)
- CNIH1 (cornichon family member 1)
- COX4I2 (cytochrome c oxidase subunit 4I2)
- CPAP (centrosome assembly and centriole elongation protein)
- CRH (corticotropin releasing hormone)
- CRLF3 (cytokine receptor like factor 3)
- CTNNB1 (catenin beta 1)
- CTTN (cortactin)
- CUL7 (cullin 7)
- CYP19A1 (cytochrome P450 family 19 subfamily A member 1)
- DAAM2 (dishevelled associated activator of morphogenesis 2)
- DEGS1 (delta 4-desaturase, sphingolipid 1)
- DLL1 (delta like canonical Notch ligand 1)
- DMXL2 (Dmx like 2)
- DNASE1L2 (deoxyribonuclease 1 like 2)
- DUSP3 (dual specificity phosphatase 3)
- ELK4 (ETS transcription factor ELK4)
- ELMOD1 (ELMO domain containing 1)
- FARSA (phenylalanyl-tRNA synthetase subunit alpha)
- FBXO11 (F-box protein 11)
- FOXP2 (forkhead box P2)
- FTO (FTO alpha-ketoglutarate dependent dioxygenase)
- GDF15 (growth differentiation factor 15)
- GHR (growth hormone receptor)
- GHRHR (growth hormone releasing hormone receptor)
- GLP1R (glucagon like peptide 1 receptor)
- GNAS (GNAS complex locus)
- GNPTAB (N-acetylglucosamine-1-phosphate transferase subunits alpha and beta)
- GPR39 (G protein-coupled receptor 39)
- GPRC6A (G protein-coupled receptor class C group 6 member A)
- GRIN2D (glutamate ionotropic receptor NMDA type subunit 2D)
- H6PD (hexose-6-phosphate dehydrogenase/glucose 1-dehydrogenase)
- HTR2C (5-hydroxytryptamine receptor 2C)
- ID2 (inhibitor of DNA binding 2)
- KAT14 (lysine acetyltransferase 14)
- KCNJ16 (potassium inwardly rectifying channel subfamily J member 16)
- KMT5B (lysine methyltransferase 5B)
- LDLR (low density lipoprotein receptor)
- LEP (leptin)
- LEPR (leptin receptor)
- LPIN1 (lipin 1)
- MC3R (melanocortin 3 receptor)
- MECOM (MDS1 and EVI1 complex locus)
- MFSD2A (MFSD2 lysolipid transporter A, lysophospholipid)
- MIGA2 (mitoguardin 2)
- MRAP2 (melanocortin 2 receptor accessory protein 2)
- MTOR (mechanistic target of rapamycin kinase)
- MXRA7 (matrix remodeling associated 7)
- MYO7A (myosin VIIA)
- MYSM1 (Myb like, SWIRM and MPN domains 1)
- NEGR1 (neuronal growth regulator 1)
- NMUR2 (neuromedin U receptor 2)
- NPTN (neuroplastin)
- NPY6RP (neuropeptide Y receptor Y6, pseudogene)
- NSUN2 (NOP2/Sun RNA methyltransferase 2)
- NXN (nucleoredoxin)
- OSTM1 (osteoclastogenesis associated transmembrane protein 1)
- P2RX6 (purinergic receptor P2X 6)
- PACS2 (phosphofurin acidic cluster sorting protein 2)
- PDE10A (phosphodiesterase 10A)
- PDYN (prodynorphin)
- PEDS1 (plasmanylethanolamine desaturase 1)
- PIK3C2A (phosphatidylinositol-4-phosphate 3-kinase catalytic subunit type 2 alpha)
- PIK3CA (phosphatidylinositol-4,5-bisphosphate 3-kinase catalytic subunit alpha)
- PTPN2 (protein tyrosine phosphatase non-receptor type 2)
- PYY (peptide YY)
- RBMX (RNA binding motif protein X-linked)
- RRM2B (ribonucleotide reductase regulatory TP53 inducible subunit M2B)
- SCP2 (sterol carrier protein 2)
- SEC61A1 (SEC61 translocon subunit alpha 1)
- SELENOK (selenoprotein K)
- SERINC1 (serine incorporator 1)
- SFRP1 (secreted frizzled related protein 1)
- SFRP2 (secreted frizzled related protein 2)
- SFRP5 (secreted frizzled related protein 5)
- SLC20A2 (solute carrier family 20 member 2)
- SLC25A25 (solute carrier family 25 member 25)
- SLC38A10 (solute carrier family 38 member 10)
- SLC40A1 (solute carrier family 40 member 1)
- SLC6A19 (solute carrier family 6 member 19)
- SMS (spermine synthase)
- SNAP47 (synaptosome associated protein 47)
- SNIP1 (Smad nuclear interacting protein 1)
- SPP1 (secreted phosphoprotein 1)
- SPPL3 (signal peptide peptidase like 3)
- STRA6 (signaling receptor and transporter of retinol STRA6)
- SYT1 (synaptotagmin 1)
- TBC1D1 (TBC1 domain family member 1)
- TCF4 (transcription factor 4)
- TCF7L2 (transcription factor 7 like 2)
- TNFAIP1 (TNF alpha induced protein 1)
- TNIK (TRAF2 and NCK interacting kinase)
- TRPC3 (transient receptor potential cation channel subfamily C member 3)
- TSN (translin)
- TTLL1 (TTL family tubulin polyglutamylase complex subunit L1)
- TTLL4 (tubulin tyrosine ligase like 4)
- UBE3B (ubiquitin protein ligase E3B)
- USP24 (ubiquitin specific peptidase 24)
- USP38 (ubiquitin specific peptidase 38)
- ZC3HC1 (zinc finger C3HC-type containing 1)

Link: http://www.informatics.jax.org/searches/Phat.cgi?id=MP:0003961
